# beta-catenin destruction complex assembly

Organism: Macaca mulatta
Source: Gene Ontology annotations
Aspect: biological process
Evidence codes: IEA electronic annotation

The aggregation, arrangement and bonding together of a set of components to form a beta-catenin destruction complex.

Genes annotated directly (1):
- AXIN1 (axin 1): involved in, IEA

Identifier: GO:1904885
Synonyms: APC-Axin-1-beta-catenin complex assembly; APC-Axin-1-beta-catenin complex formation; Axin-APC-beta-catenin-GSK3B complex assembly; Axin-APC-beta-catenin-GSK3B complex formation; BDC assembly; BDC formation
Parent terms: is a protein-containing complex assembly
